Organism: Homo sapiens
Source: Probes & Drugs

Targets (6):
- CHRNA1 (cholinergic receptor nicotinic alpha 1 subunit): biochemical pActivity 6.26
- CHRNA7 (cholinergic receptor nicotinic alpha 7 subunit): cellular pActivity 5.38
- CHRNG (cholinergic receptor nicotinic gamma subunit): biochemical pActivity 6.26
- CHRNB1 (cholinergic receptor nicotinic beta 1 subunit): biochemical pActivity 6.26
- CHRM2 (cholinergic receptor muscarinic 2): biochemical pActivity 6.3
- CHRND (cholinergic receptor nicotinic delta subunit): biochemical pActivity 6.26

Compound: PD093491
